Organism: Canis lupus familiaris
Source: Gene Ontology annotations
Aspect: biological process
Evidence codes: IEA electronic annotation

Genes annotated directly: involved in, IEA (14):
ABHD17A, ABHD17C, ABHD13, CLN5, ABHD17B, LYPLAL1, ABHD10, DESI1, ABHD12, LYPLA2, PPT1, PPT2, DESI2, CPT1C

GO term: macromolecule depalmitoylation
The removal of palymitoyl groups from a macromolecule.
Identifier: GO:0098734
Parent terms: is a macromolecule deacylation
